glucuronosyl-N-acetylglucosaminyl-proteoglycan 4-alpha-N-acetylglucosaminyltransferase activity
Sus scrofa, Gene Ontology annotations

Catalysis of the reaction: 3-O-{[(1->4)-beta-D-GlcA-(1->4)-alpha-D-GlcNAc](n)-(1->4)-beta-D-GlcA-(1->3)-beta-D-Gal-(1->3)-beta-D-Gal-(1->4)-beta-D-Xyl}-L-seryl-[protein] + UDP-N-acetyl-alpha-D-glucosamine = 3-O-{alpha-D-GlcNAc-[(1->4)-beta-D-GlcA-(1->4)-alpha-D-GlcNAc](n)-(1->4)-beta-D-GlcA-(1->3)-beta-D-Gal-(1->3)-beta-D-Gal-(1->4)-beta-D-Xyl}-L-seryl-[protein] + H+ + UDP.

Identifier: GO:0050508
Synonyms: glucuronosyl-N-acetylglucosaminyl-proteoglycan 4-a-N-acetylglucosaminyltransferase activity
Parent terms: is a acetylglucosaminyltransferase activity
Aspect: molecular function
Evidence codes: IEA electronic annotation

Genes annotated directly (2):
- EXTL1 (exostosin like glycosyltransferase 1): enables, IEA
- EXT1 (exostosin glycosyltransferase 1): contributes to, IEA | enables, IEA
